Organism: Caenorhabditis elegans
Source: Alliance of Genome Resources curated wild-type expression (part 1 of 18)
Further genes annotated only to more specific terms: 1231

Genes expressed here (5192):
- eat-20: (L4 larva Ce, RNA in situ) PMID:10655217; (2-fold embryo Ce, in situ reporter) PMID:10655217; 12 more
- dlg-1: (Nematoda Life Stage, in situ reporter) PMID:11694581; (all stages Ce, in situ reporter) PMID:11493666; 8 more
- F37A4.6: (larva Ce, in situ reporter) PMID:15338614
- sam-4: (Nematoda Life Stage, in situ reporter) PMID:25329901
- dpy-11: (1.5-fold embryo Ce, in situ reporter) PMID:11874914; (L2 larva Ce, in situ reporter) PMID:11874914; 10 more
- ndua-12: (adult Ce, in situ reporter) PMID:15338614; (larva Ce, in situ reporter) PMID:15338614
- C38H2.2: (embryo Ce, in situ reporter) PMID:16762980; (adult Ce, in situ reporter) PMID:15338614; 6 more
- ZK177.3: (L3 larva Ce, in situ reporter) PMID:17244357; (L1 larva Ce, in situ reporter) PMID:17244357; 3 more
- clec-160: (adult Ce, RT-PCR) PMID:30029661; (L3 larva Ce, RT-PCR) PMID:30029661
- F25F2.1: (adult Ce, in situ reporter) PMID:15338614; (larva Ce, in situ reporter) PMID:15338614
- kin-5 (Tyrosine-protein kinase): (adult Ce, in situ reporter) PMID:15338614; (larva Ce, in situ reporter) PMID:15338614
- sri-34: (larva Ce, in situ reporter) PMID:15338614
- tbce-1: (Nematoda Life Stage, in situ reporter) PMID:21611156
- nac-1: (L1 larva Ce, in situ reporter) PMID:12480943; (L4 larva Ce, in situ reporter) PMID:12480943; 3 more
- mec-19: (Nematoda Life Stage, in situ reporter) PMID:27172609
- rabx-5: (Nematoda Life Stage, in situ reporter) PMID:32966783
- hsp-25: (adult Ce, RNA in situ) PMID:16854972; (all stages Ce, western) PMID:10734099; 2 more
- cogc-3: (Nematoda Life Stage, immunohistochemistry) PMID:16354716
- zim-2: (Nematoda Life Stage, immunohistochemistry) PMID:17141157
- nhr-239: (embryo Ce, in situ reporter) PMID:22690911; (larva Ce, in situ reporter) PMID:22690911
- znf-782: (L2 larva Ce, in situ reporter) PMID:17244357; (adult Ce, in situ reporter) PMID:17244357; 4 more
- mod-1: (Nematoda Life Stage, in situ reporter) PMID:11100728
- nxf-2: (Nematoda Life Stage, in situ reporter) PMID:35950937; (Nematoda Life Stage, in situ reporter) PMID:15175155
- eef-1A.1: (larva Ce, in situ reporter) PMID:15338614; (adult Ce, in situ reporter) PMID:15338614; 1 more
- mrpl-38: (larva Ce, in situ reporter) PMID:15338614; (adult Ce, in situ reporter) PMID:15338614
- spd-1: (Nematoda Life Stage, in situ reporter) PMID:15458647; (Nematoda Life Stage, immunohistochemistry) PMID:28910277
- sqv-5: (Nematoda Life Stage, immunohistochemistry) PMID:12761549; (Nematoda Life Stage, in situ reporter) PMID:15485872
- fmo-4: (larva Ce, in situ reporter) PMID:15338614; (adult Ce, in situ reporter) PMID:15338614
- acl-4: (adult Ce, in situ reporter) PMID:15338614; (larva Ce, in situ reporter) PMID:15338614; 1 more
- ifg-1: (L3 larva Ce, in situ reporter) PMID:11997343; (adult Ce, RNA in situ) PMID:16854972; 6 more
- dct-18: (larva Ce, in situ reporter) PMID:15338614; (adult Ce, in situ reporter) PMID:15338614
- rps-17: (larva Ce, in situ reporter) PMID:15338614; (adult Ce, in situ reporter) PMID:15338614
- smp-1: (L4 larva Ce, in situ reporter) PMID:11959817; (L1 larva Ce, in situ reporter) PMID:11959817; 11 more
- B0034.1: (L2 larva Ce, in situ reporter) PMID:11997343; (L3 larva Ce, in situ reporter) PMID:11997343; 4 more
- B0250.3: (larva Ce, in situ reporter) PMID:15338614; (adult Ce, in situ reporter) PMID:15338614
- msp-65: (Nematoda Life Stage, immunohistochemistry) PMID:15975936
- mars-1: (larva Ce, in situ reporter) PMID:15338614; (adult Ce, in situ reporter) PMID:15338614; 1 more
- sre-44: (larva Ce, in situ reporter) PMID:15338614; (adult Ce, in situ reporter) PMID:15338614
- dec-7 (Defecation cycle abnormal dec-7): (Nematoda Life Stage, in situ reporter) PMID:37067458
- ins-23 (putative insulin-like peptide alpha-type 3): (L3 larva Ce, in situ reporter) PMID:11274053; (fully-elongated embryo Ce, in situ reporter) PMID:11274053; 4 more
- cdo-1: (adult Ce, in situ reporter) PMID:15338614; (larva Ce, in situ reporter) PMID:15338614
- aex-3: (adult Ce, in situ reporter) PMID:16254074; (adult Ce, in situ reporter) PMID:15338614; 6 more
- zig-6: (postembryonic Ce, in situ reporter) PMID:11809975
- nhr-208: (L3 larva Ce, RT-PCR) PMID:20460175; (adult Ce, in situ reporter) PMID:20460175; 19 more
- unc-46: (Nematoda Life Stage, in situ reporter) PMID:17558401
- mir-54: (fully-elongated embryo Ce, in situ reporter) PMID:19235721; (fully-elongated embryo Ce, in situ reporter) PMID:18981266; 32 more
- esyt-2: (L4 larva Ce, in situ reporter) PMID:11997343; (adult Ce, in situ reporter) PMID:11997343; 4 more
- C15C8.7: (adult Ce, in situ reporter) PMID:15338614; (larva Ce, in situ reporter) PMID:15338614
- imph-1: (adult Ce, in situ reporter) PMID:15338614; (larva Ce, in situ reporter) PMID:15338614
- mir-233: (L4 larva Ce, northern) PMID:12672692; (embryo Ce, northern) PMID:12672692; 4 more
- Y54G11A.2: (adult Ce, in situ reporter) PMID:15338614; (larva Ce, in situ reporter) PMID:15338614
- elp-1: (fully-elongated embryo Ce, in situ reporter) PMID:19014691; (L1 larva Ce, in situ reporter) PMID:19014691; 7 more
- srab-24: (larva Ce, in situ reporter) PMID:15338614; (adult Ce, in situ reporter) PMID:15338614
- atg-4.1: (embryo Ce, in situ reporter) PMID:17244357; (embryo Ce, in situ reporter) PMID:22767594; 9 more
- C50D2.7: (adult Ce, in situ reporter) PMID:15338614; (larva Ce, in situ reporter) PMID:15338614
- mex-5 (Zinc finger protein mex-5): (L1 larva Ce, in situ reporter) PMID:17244357; (L3 larva Ce, in situ reporter) PMID:17244357; 6 more
- ubc-25: (L3 larva Ce, in situ reporter) PMID:12763049; (L4 larva Ce, in situ reporter) PMID:12763049; 6 more
- bbs-8: (L1 larva Ce, in situ reporter) PMID:14520415; (larva Ce, in situ reporter) PMID:15338614; 11 more
- F10E7.5: (adult Ce, in situ reporter) PMID:15338614; (larva Ce, in situ reporter) PMID:15338614
- lin-8: (Nematoda Life Stage, immunohistochemistry) PMID:16020796; (adult Ce, immunohistochemistry) PMID:16020796; 2 more
- mog-3 (Pre-mRNA-splicing factor CWC25 homolog): (L3 larva Ce, northern) PMID:20478293; (L4 larva Ce, northern) PMID:20478293; 11 more
- lam-1: (Nematoda Life Stage, immunohistochemistry) PMID:23562590; (Nematoda Life Stage, RNA in situ) PMID:16376872
- dot-1.1: (Nematoda Life Stage, expression assay) PMID:31088904
- klp-11: (Nematoda Life Stage, immunohistochemistry) PMID:9950681; (embryo Ce, RNA in situ) PMID:10819327
- magu-4 (PDZ domain-containing protein): (2-fold embryo Ce, in situ reporter) PMID:7581455; (adult Ce, in situ reporter) PMID:7581455; 7 more
- thoc-5: (Nematoda Life Stage, in situ reporter) PMID:30146163
- ubxn-1: (L4 larva Ce, RT-PCR) PMID:17498661; (L2 larva Ce, RT-PCR) PMID:17498661; 11 more
- srg-33: (adult Ce, in situ reporter) PMID:15338614; (larva Ce, in situ reporter) PMID:15338614
- epi-1: (L2 larva Ce, RNA in situ) PMID:12783803; (L2 larva Ce, RNA in situ) PMID:16854972; 24 more
- pmr-1: (L4 larva Ce, in situ reporter) PMID:15670846; (L1 larva Ce, in situ reporter) PMID:15670846; 8 more
- bli-3: (L2 larva Ce, immunohistochemistry) PMID:11514595; (L1 larva Ce, immunohistochemistry) PMID:11514595; 3 more
- elc-1: (Nematoda Life Stage, in situ reporter) PMID:26361075
- evl-18: (Nematoda Life Stage, in situ reporter) PMID:26166571
- mdt-15: (L2 larva Ce, RT-PCR) PMID:16651656; (adult Ce, RT-PCR) PMID:16651656; 12 more
- pie-1: (Nematoda Life Stage, in situ reporter) PMID:18202370; (Nematoda Life Stage, in situ reporter) PMID:10983990; 15 more
- R53.5: (adult Ce, in situ reporter) PMID:15338614; (larva Ce, in situ reporter) PMID:15338614
- glo-4: (L1 larva Ce, in situ reporter) PMID:11997343; (L3 larva Ce, in situ reporter) PMID:11997343; 4 more
- mccc-1 (Methylcrotonoyl-CoA carboxylase subunit alpha, mitochondrial): (adult Ce, in situ reporter) PMID:15338614; (larva Ce, in situ reporter) PMID:15338614
- rncs-1: (L3 larva Ce, in situ reporter) PMID:18723671; (gastrulating embryo Ce, in situ reporter) PMID:18723671; 8 more
- drd-1: (adult Ce, in situ reporter) PMID:15338614; (larva Ce, in situ reporter) PMID:15338614
- spp-8: (Nematoda Life Stage, expression assay) PMID:32694663
- Y59C2A.2: (larva Ce, in situ reporter) PMID:15338614; (adult Ce, in situ reporter) PMID:15338614
- micu-1: (Nematoda Life Stage, in situ reporter) PMID:31983639
- vps-32.2: (Nematoda Life Stage, in situ reporter) PMID:16049479; (larva Ce, in situ reporter) PMID:15338614; 1 more
- C25A8.5: (Nematoda Life Stage, in situ reporter) PMID:16049479
- Y54E2A.4: (adult Ce, in situ reporter) PMID:15338614
- epg-8 (MRG domain-containing protein): (adult Ce, in situ reporter) PMID:21116129; (Nematoda Life Stage, in situ reporter) PMID:21116129; 5 more
- tag-123: (adult Ce, in situ reporter) PMID:15338614; (larva Ce, in situ reporter) PMID:15338614
- C32B5.6: (adult Ce, in situ reporter) PMID:11997343
- ztf-2 (Zinc finger protein ztf-2): (adult Ce, in situ reporter) PMID:15338614; (adult Ce, in situ reporter) PMID:16777607; 5 more
- tax-2: (L4 larva Ce, in situ reporter) PMID:8893026; (fully-elongated embryo Ce, in situ reporter) PMID:8893026; 10 more
- glb-20: (L4 larva Ce, RT-PCR) PMID:17916248; (L2 larva Ce, RT-PCR) PMID:17916248; 5 more
- mir-78: (adult Ce, RT-PCR) PMID:23599497; (L1 larva Ce, RT-PCR) PMID:23599497; 5 more
- deg-1: (all stages Ce, in situ reporter) PMID:8994058
- sqt-3: (3-fold embryo Ce, immunohistochemistry) PMID:16452136; (adult Ce, RT-PCR) PMID:8670866; 20 more
- pod-1 (Coronin-7): (4-cell embryo Ce, immunohistochemistry) PMID:10557211; (2-cell embryo Ce, immunohistochemistry) PMID:10557211; 2 more
- nrde-1: (Nematoda Life Stage, in situ reporter) PMID:21901112
- lin-54: (Nematoda Life Stage, immunohistochemistry) PMID:17075059; (L3 larva Ce, in situ reporter) PMID:16777607; 11 more
- nduf-9: (larva Ce, in situ reporter) PMID:15338614; (adult Ce, in situ reporter) PMID:15338614
- unc-25: (L1 larva Ce, in situ reporter) PMID:15723795; (Nematoda Life Stage, in situ reporter) PMID:18689885
- K08C7.6: (Nematoda Life Stage, in situ reporter) PMID:21611156
- pifk-1B: (larva Ce, in situ reporter) PMID:15338614; (adult Ce, in situ reporter) PMID:15338614
- T26E4.4: (L4 larva Ce, in situ reporter) PMID:24569038; (adult Ce, in situ reporter) PMID:24569038; 2 more
- jnk-1: (Nematoda Life Stage, in situ reporter) PMID:10393177; (L3 larva Ce, northern) PMID:11566876; 8 more
- sdc-2: (Nematoda Life Stage, immunohistochemistry) PMID:11937488
- lin-44 (Abnormal cell lineage protein 44): (L4 larva Ce, in situ reporter) PMID:16930586; (L4 larva Ce, in situ reporter) PMID:17719547; 23 more
- pqm-1: (L3 larva Ce, in situ reporter) PMID:17244357; (L3 larva Ce, in situ reporter) PMID:16777607; 16 more
- nhr-47: (2-fold embryo Ce, in situ reporter) PMID:17244357; (L4 larva Ce, in situ reporter) PMID:17244357; 10 more
- srd-15: (larva Ce, in situ reporter) PMID:15338614; (adult Ce, in situ reporter) PMID:15338614
- fmo-3: (adult Ce, in situ reporter) PMID:15338614; (larva Ce, in situ reporter) PMID:15338614
- ephx-1 (SH2 domain-containing protein): (adult Ce, in situ reporter) PMID:15338614; (larva Ce, in situ reporter) PMID:15338614
- nhr-48: (L1 larva Ce, in situ reporter) PMID:14738886; (L4 larva Ce, in situ reporter) PMID:14738886; 4 more
- gpr-1: (Nematoda Life Stage, immunohistochemistry) PMID:12730122; (Nematoda Life Stage, immunohistochemistry) PMID:14534135
- tatn-1: (larva Ce, in situ reporter) PMID:15338614; (adult Ce, in situ reporter) PMID:15338614
- K12H6.12: (L3 larva Ce, in situ reporter) PMID:17244357; (adult Ce, in situ reporter) PMID:17244357; 4 more
- gcy-8: (Nematoda Life Stage, in situ reporter) PMID:27062922; (postembryonic Ce, in situ reporter) PMID:9096403; 1 more
- ccdc-55: (larva Ce, in situ reporter) PMID:22285439; (larva Ce, in situ reporter) PMID:15338614; 3 more
- tufm-1: (Nematoda Life Stage, western) PMID:11262399
- ceh-60: (L4 larva Ce, in situ reporter) PMID:17244357; (L1 larva Ce, in situ reporter) PMID:17244357; 4 more
- pqn-92: (adult Ce, in situ reporter) PMID:11997343; (L4 larva Ce, in situ reporter) PMID:11997343
- mct-3 (Major facilitator superfamily (MFS) profile domain-containing protein): (adult Ce, in situ reporter) PMID:11997343
- aptf-1: (L4 larva Ce, in situ reporter) PMID:17244357; (all stages Ce, in situ reporter) PMID:24184105; 5 more
- slc-17.3: (larva Ce, in situ reporter) PMID:15338614; (adult Ce, in situ reporter) PMID:15338614
- cogc-5: (adult Ce, RNA in situ) PMID:16854972
- sqv-1: (Nematoda Life Stage, immunohistochemistry) PMID:12391314; (Nematoda Life Stage, immunohistochemistry) PMID:12761549
- ccdc-47: (larva Ce, in situ reporter) PMID:15338614; (adult Ce, in situ reporter) PMID:15338614
- nob-1 (Homeobox protein nob-1): (L3 larva Ce, in situ reporter) PMID:17244357; (L4 larva Ce, in situ reporter) PMID:17244357; 7 more
- lron-1: (L2 larva Ce, in situ reporter) PMID:22138642; (L4 larva Ce, in situ reporter) PMID:22138642; 1 more
- ceh-81: (L2 larva Ce, in situ reporter) PMID:17244357; (adult Ce, in situ reporter) PMID:17244357; 6 more
- ceh-62: (L1 larva Ce, in situ reporter) PMID:11997343; (L1 larva Ce, in situ reporter) PMID:17244357; 9 more
- ndnf-1: (larva Ce, in situ reporter) PMID:15338614; (adult Ce, in situ reporter) PMID:15338614
- lgg-2 (Protein lgg;Protein lgg-2): (fully-elongated embryo Ce, in situ reporter) PMID:20523114; (enclosing embryo Ce, in situ reporter) PMID:20523114; 9 more
- Y97E10AR.2: (L2 larva Ce, in situ reporter) PMID:17848203; (L4 larva Ce, in situ reporter) PMID:17848203; 4 more
- fndc-1: (Nematoda Life Stage, western) PMID:33416042; (Nematoda Life Stage, expression assay) PMID:33416042
- clp-7: (L2 larva Ce, in situ reporter) PMID:22479198; (L3 larva Ce, in situ reporter) PMID:22479198; 3 more
- spe-44: (L4 larva Ce, immunohistochemistry) PMID:22570621; (Nematoda Life Stage, in situ reporter) PMID:22901814; 8 more
- sup-37: (L2 larva Ce, in situ reporter) PMID:22542967; (Nematoda Life Stage, in situ reporter) PMID:22542967; 5 more
- nhr-11 (NR LBD domain-containing protein;Nuclear hormone receptor family member nhr-11): (Nematoda Life Stage, in situ reporter) PMID:22901814
- gei-15: (Nematoda Life Stage, in situ reporter) PMID:21611156
- C23G10.10: (adult Ce, in situ reporter) PMID:15338614; (larva Ce, in situ reporter) PMID:15338614
- tofu-1: (Nematoda Life Stage, in situ reporter) PMID:31216475
- dcap-2: (Nematoda Life Stage, immunohistochemistry) PMID:16207815; (Nematoda Life Stage, in situ reporter) PMID:16109369
- K09H9.7: (L4 larva Ce, in situ reporter) PMID:17244357; (L1 larva Ce, in situ reporter) PMID:17244357; 4 more
- D2096.11: (adult Ce, in situ reporter) PMID:15338614; (larva Ce, in situ reporter) PMID:15338614
- shc-2: (embryo Ce, in situ reporter) PMID:11997343
- vab-19: (fully-elongated embryo Ce, immunohistochemistry) PMID:14534136; (Nematoda Life Stage, immunohistochemistry) PMID:14534136; 6 more
- srg-13: (larva Ce, in situ reporter) PMID:15338614; (adult Ce, in situ reporter) PMID:7585938; 1 more
- capg-1: (Nematoda Life Stage, immunohistochemistry) PMID:22025633; (Nematoda Life Stage, immunohistochemistry) PMID:19119011
- srg-8: (larva Ce, in situ reporter) PMID:15338614; (adult Ce, in situ reporter) PMID:15338614; 1 more
- tsn-1: (adult Ce, in situ reporter) PMID:15338614; (larva Ce, in situ reporter) PMID:15338614
- pqn-53: (Nematoda Life Stage, in situ reporter) PMID:21611156
- agef-1: (adult Ce, in situ reporter) PMID:22446376; (Nematoda Life Stage, in situ reporter) PMID:22446376
- ref-1: (Nematoda Life Stage, in situ reporter) PMID:16376329; (larva Ce, in situ reporter) PMID:15338614; 1 more
- sra-38: (adult Ce, in situ reporter) PMID:15338614
- rol-3 (Protein roller-3): (Nematoda Life Stage, in situ reporter) PMID:23733356; (adult Ce, in situ reporter) PMID:15338614; 4 more
- rabr-1: (embryo Ce, in situ reporter) PMID:7581455
- spe-11: (L4 larva Ce, northern) PMID:8565851; (adult Ce, northern) PMID:8565851
- crn-6: (adult Ce, in situ reporter) PMID:15338614; (larva Ce, in situ reporter) PMID:15338614
- exc-6: (Nematoda Life Stage, in situ reporter) PMID:27770600; (Nematoda Life Stage, in situ reporter) PMID:25771894; 4 more
- tol-1: (gastrulating embryo Ce, in situ reporter) PMID:11516642; (postembryonic Ce, in situ reporter) PMID:11516642; 3 more
- F53B3.3: (L2 larva Ce, in situ reporter) PMID:11997343; (L1 larva Ce, in situ reporter) PMID:11997343; 4 more
- lin-42: (L3-L4 molt Ce, in situ reporter) PMID:22137474; (larva Ce, in situ reporter) PMID:15338614; 28 more
- osta-1: (Nematoda Life Stage, in situ reporter) PMID:23482491; (larva Ce, in situ reporter) PMID:23482491; 2 more
- ubq-1: (L1 larva Ce, in situ reporter) PMID:1315299; (adult Ce, in situ reporter) PMID:1315299; 7 more
- nrd-1: (larva Ce, in situ reporter) PMID:15338614; (adult Ce, in situ reporter) PMID:15338614
- del-5: (Nematoda Life Stage, in situ reporter) PMID:35666106
- dnj-27: (adult Ce, in situ reporter) PMID:15338614; (larva Ce, in situ reporter) PMID:15338614
- grk-2: (L2 larva Ce, immunohistochemistry) PMID:15157420; (L4 larva Ce, immunohistochemistry) PMID:15157420; 4 more
- gad-1: (adult Ce, northern) PMID:9659931; (L1 larva Ce, northern) PMID:9659931; 5 more
- F19B6.1 (Phosphoribosyltransferase domain-containing protein;Uridine kinase): (larva Ce, in situ reporter) PMID:15338614; (adult Ce, in situ reporter) PMID:15338614
- srw-118: (adult Ce, in situ reporter) PMID:15338614; (larva Ce, in situ reporter) PMID:15338614
- iars-1: (adult Ce, in situ reporter) PMID:11997343; (L4 larva Ce, in situ reporter) PMID:11997343; 1 more
- F41E6.5: (adult Ce, in situ reporter) PMID:15338614; (larva Ce, in situ reporter) PMID:15338614
- dhhc-10: (L4 larva Ce, in situ reporter) PMID:17244357; (embryo Ce, in situ reporter) PMID:17244357; 4 more
- srt-20: (larva Ce, in situ reporter) PMID:15338614; (adult Ce, in situ reporter) PMID:15338614
- gcc-1: (larva Ce, in situ reporter) PMID:15338614; (adult Ce, in situ reporter) PMID:15338614
- cdk-4 (Cyclin-dependent kinase 4 homolog): (fully-elongated embryo Ce, in situ reporter) PMID:10518501; (L1 larva Ce, in situ reporter) PMID:10518501; 1 more
- ham-1: (Nematoda Life Stage, immunohistochemistry) PMID:15979607; (enclosing embryo Ce, immunohistochemistry) PMID:8951066; 7 more
- rga-4: (proliferating embryo Ce, RNA in situ) PMID:17728351
- egl-27: (adult Ce, in situ reporter) PMID:10226007; (L1 larva Ce, in situ reporter) PMID:22493276; 12 more
- gtf-2H4: (larva Ce, in situ reporter) PMID:15338614; (adult Ce, in situ reporter) PMID:15338614
- pph-6: (Nematoda Life Stage, immunohistochemistry) PMID:20040490; (Nematoda Life Stage, in situ reporter) PMID:16049479; 1 more
- sec-24.1: (larva Ce, in situ reporter) PMID:15338614; (adult Ce, in situ reporter) PMID:15338614
- let-381: (L2 larva Ce, in situ reporter) PMID:12568714; (L3 larva Ce, in situ reporter) PMID:12568714; 4 more
- ngp-1: (larva Ce, in situ reporter) PMID:15338614; (adult Ce, in situ reporter) PMID:15338614
- spn-4: (adult Ce, RNA in situ) PMID:16854972; (adult Ce, RNA in situ) PMID:12702662; 4 more
- C02E7.6: (fully-elongated embryo Ce, in situ reporter) PMID:20226563
- mir-62 (ncRNA): (adult Ce, northern) PMID:12672692; (L1 larva Ce, northern) PMID:12672692; 10 more
- nhr-216: (Nematoda Life Stage, in situ reporter) PMID:22901814
- wago-10: (Nematoda Life Stage, expression assay) PMID:36790166
- unc-64: (Nematoda Life Stage, immunohistochemistry) PMID:9614171; (Nematoda Life Stage, in situ reporter) PMID:9614171; 3 more
- asns-2 (Asparagine synthetase): (adult Ce, in situ reporter) PMID:15338614; (larva Ce, in situ reporter) PMID:15338614
- rsy-1 (Arginine/serine-rich protein PNISR): (Nematoda Life Stage, in situ reporter) PMID:19286562
- xpc-1: (adult Ce, in situ reporter) PMID:15338614; (larva Ce, in situ reporter) PMID:15338614
- gcy-33: (postembryonic Ce, in situ reporter) PMID:9096403; (Nematoda Life Stage, in situ reporter) PMID:25505325
- sod-2: (Nematoda Life Stage, in situ reporter) PMID:18406553
- maph-9: (Nematoda Life Stage, in situ reporter) PMID:27930654; (adult Ce, in situ reporter) PMID:15338614; 1 more
- unc-53 (Adapter protein unc-53;Calponin-homology (CH) domain-containing protein): (L3 larva Ce, immunohistochemistry) PMID:19168673; (adult Ce, immunohistochemistry) PMID:19168673; 16 more
- klo-1: (L1 larva Ce, in situ reporter) PMID:21177529; (adult Ce, in situ reporter) PMID:21177529; 4 more
- dcr-1: (Nematoda Life Stage, immunohistochemistry) PMID:21146518; (Nematoda Life Stage, in situ reporter) PMID:25490268
- ttx-3: (postembryonic Ce, in situ reporter) PMID:11493519; (all stages Ce, in situ reporter) PMID:9292724; 1 more
- nstp-2: (larva Ce, in situ reporter) PMID:15338614; (adult Ce, in situ reporter) PMID:15338614
- prmt-1 (Protein arginine N-methyltransferase 1): (L4 larva Ce, in situ reporter) PMID:21531333; (larva Ce, in situ reporter) PMID:24140420; 12 more
- fkh-6: (adult Ce, in situ reporter) PMID:12568714; (adult Ce, in situ reporter) PMID:14993191; 6 more
- T05H10.1: (larva Ce, in situ reporter) PMID:15338614; (Nematoda Life Stage, immunohistochemistry) PMID:23209443; 1 more
- egl-9 (Hypoxia-inducible factor prolyl hydroxylase): (Nematoda Life Stage, in situ reporter) PMID:22252129
- twk-46: (larva Ce, in situ reporter) PMID:15338614; (adult Ce, in situ reporter) PMID:15338614
- acdh-3: (adult Ce, in situ reporter) PMID:15338614; (larva Ce, in situ reporter) PMID:15338614
- cmk-1 (Calcium/calmodulin-dependent protein kinase type 1): (larva Ce, in situ reporter) PMID:15338614; (Nematoda Life Stage, expression assay) PMID:10428833; 2 more
- wrt-8: (L2 larva Ce, in situ reporter) PMID:10523520; (L1 larva Ce, in situ reporter) PMID:10523520; 1 more
- ubxn-5: (L4 larva Ce, RT-PCR) PMID:17498661
- ebp-2: (Nematoda Life Stage, in situ reporter) PMID:16054029; (Nematoda Life Stage, expression assay) PMID:37586371; 1 more
- mir-228: (1-day post-L4 adult hermaphrodite Ce, in situ reporter) PMID:25242029; (Nematoda Life Stage, RNA in situ) PMID:30245155; 32 more
- C09D4.1: (adult Ce, in situ reporter) PMID:15338614; (adult Ce, in situ reporter) PMID:15877817; 6 more
- ZK792.1: (adult Ce, in situ reporter) PMID:15338614; (larva Ce, in situ reporter) PMID:15338614
- rpt-3: (larva Ce, in situ reporter) PMID:15338614; (adult Ce, in situ reporter) PMID:15338614
- irk-1: (Nematoda Life Stage, in situ reporter) PMID:22281198; (Nematoda Life Stage, in situ reporter) PMID:23152612
- tes-1: (Nematoda Life Stage, expression assay) PMID:36384139; (larva Ce, in situ reporter) PMID:15338614; 1 more
- adss-1: (adult Ce, in situ reporter) PMID:15338614; (larva Ce, in situ reporter) PMID:15338614
- T28D6.6: (Nematoda Life Stage, in situ reporter) PMID:16049479
- ire-1: (adult Ce, in situ reporter) PMID:15317844; (L2 larva Ce, in situ reporter) PMID:15317844; 4 more
- cal-5 (EF-hand domain-containing protein): (L1 larva Ce, northern) PMID:3735423; (L4 larva Ce, northern) PMID:3735423; 3 more
- rfp-1 (E3 ubiquitin-protein ligase bre-1): (L2 larva Ce, western) PMID:14732404; (L3 larva Ce, western) PMID:14732404; 11 more
- del-7: (Nematoda Life Stage, expression assay) PMID:30580965
- ceh-85: (L1 larva Ce, in situ reporter) PMID:17244357; (L3 larva Ce, in situ reporter) PMID:17244357; 5 more
- cah-2: (L2 larva Ce, RT-PCR) PMID:20842438; (adult Ce, RT-PCR) PMID:20842438; 7 more
- klf-2: (all stages Ce, RT-PCR) PMID:28261316
- K05D4.9: (larva Ce, in situ reporter) PMID:15338614; (adult Ce, in situ reporter) PMID:15338614
- rpom-1: (Nematoda Life Stage, in situ reporter) PMID:31217501
- set-9: (L3 larva Ce, immunohistochemistry) PMID:22212395; (L2 larva Ce, immunohistochemistry) PMID:22212395; 3 more
- epn-1: (Nematoda Life Stage, in situ reporter) PMID:23861060; (larva Ce, in situ reporter) PMID:15338614; 3 more
- F25H8.2: (Nematoda Life Stage, in situ reporter) PMID:21611156
- C04B4.2 (EF-hand domain-containing protein): (larva Ce, in situ reporter) PMID:15338614; (adult Ce, in situ reporter) PMID:15338614
- fbf-2: (postembryonic Ce, northern) PMID:9393998; (Nematoda Life Stage, in situ reporter) PMID:27864381; 1 more
- ttx-1: (Nematoda Life Stage, in situ reporter) PMID:11580895
- tbc-18: (L3 larva Ce, in situ reporter) PMID:15877817; (adult Ce, in situ reporter) PMID:15877817; 5 more
- nhr-137: (adult Ce, in situ reporter) PMID:17244357; (L3 larva Ce, in situ reporter) PMID:17244357; 5 more
- bbs-2: (Nematoda Life Stage, in situ reporter) PMID:15231740; (L4 larva Ce, in situ reporter) PMID:14520415; 10 more
- pes-9 (Peptidase M20 dimerization domain-containing protein): (larva Ce, in situ reporter) PMID:15338614; (embryo Ce, in situ reporter) PMID:8364222; 2 more
- ZK792.4 (ANK_REP_REGION domain-containing protein): (larva Ce, in situ reporter) PMID:15338614; (adult Ce, in situ reporter) PMID:15338614
- rpl-7A: (adult Ce, in situ reporter) PMID:15338614; (larva Ce, in situ reporter) PMID:15338614
- nos-3: (all stages Ce, northern) PMID:10508609; (Nematoda Life Stage, immunohistochemistry) PMID:10508609; 2 more
- nsy-7: (Nematoda Life Stage, in situ reporter) PMID:19204119
- rbf-1: (Nematoda Life Stage, in situ reporter) PMID:11717359
- attf-5: (adult Ce, in situ reporter) PMID:11997343; (L1 larva Ce, in situ reporter) PMID:11997343; 4 more
- snf-3: (adult Ce, in situ reporter) PMID:15338614; (larva Ce, in situ reporter) PMID:15338614
- srh-79 (Serpentine Receptor, class H): (larva Ce, in situ reporter) PMID:15338614; (adult Ce, in situ reporter) PMID:15338614
- inx-20: (larva Ce, in situ reporter) PMID:19621339; (adult Ce, in situ reporter) PMID:19621339; 2 more
- avr-14: (L4 larva Ce, in situ reporter) PMID:10716995
- gpr-158: (embryo Ce, in situ reporter) PMID:17612406; (larva Ce, in situ reporter) PMID:17612406
- tmem-138: (Nematoda Life Stage, in situ reporter) PMID:26392567
- mir-36: (embryo Ce, northern) PMID:12672692; (embryo Ce, northern) PMID:11679671; 6 more
- C32F10.8: (larva Ce, in situ reporter) PMID:15338614; (adult Ce, in situ reporter) PMID:15338614
- bath-15: (adult Ce, in situ reporter) PMID:15338614; (larva Ce, in situ reporter) PMID:15338614
- che-7: (Nematoda Life Stage, in situ reporter) PMID:31917862; (L1 larva Ce, in situ reporter) PMID:19621339; 4 more
- cyp-35C1: (adult Ce, in situ reporter) PMID:20929438; (larva Ce, in situ reporter) PMID:20929438
- repo-1: (larva Ce, in situ reporter) PMID:15338614; (adult Ce, in situ reporter) PMID:15338614
- moma-1: (Nematoda Life Stage, immunohistochemistry) PMID:21248201
- ceh-7: (L4 larva Ce, in situ reporter) PMID:17244357; (L2 larva Ce, in situ reporter) PMID:17244357; 4 more
- nhr-3: (fully-elongated embryo Ce, in situ reporter) PMID:17244357; (adult Ce, in situ reporter) PMID:17244357; 4 more
- btbd-10: (L3 larva Ce, in situ reporter) PMID:11997343; (L2 larva Ce, in situ reporter) PMID:11997343; 6 more
- clh-3: (Nematoda Life Stage, immunohistochemistry) PMID:14565992
- hsp-16.2: (enclosing embryo Ce, in situ reporter) PMID:1550963; (adult Ce, immunohistochemistry) PMID:11001875; 7 more
- ZK546.5: (Nematoda Life Stage, in situ reporter) PMID:22901814
- elt-6: (larva Ce, in situ reporter) PMID:11532911; (adult Ce, in situ reporter) PMID:11532911; 5 more
- daf-12: (L3 larva Ce, western) PMID:15601834; (all stages Ce, northern) PMID:11072073; 13 more
- sna-3: (Nematoda Life Stage, expression assay) PMID:35736244; (adult Ce, in situ reporter) PMID:15338614; 3 more
- pck-1: (Nematoda Life Stage, in situ reporter) PMID:21611156; (Nematoda Life Stage, in situ reporter) PMID:32240955
- cima-1: (adult Ce, in situ reporter) PMID:23870123; (Nematoda Life Stage, in situ reporter) PMID:23870123; 2 more
- lpr-3: (Nematoda Life Stage, expression assay) PMID:32636811; (Nematoda Life Stage, in situ reporter) PMID:28842397
- F13A2.4: (Nematoda Life Stage, in situ reporter) PMID:16049479
- zyg-12: (Nematoda Life Stage, immunohistochemistry) PMID:19759181; (Nematoda Life Stage, immunohistochemistry) PMID:14697201; 1 more
- siah-1: (adult Ce, in situ reporter) PMID:15338614; (larva Ce, in situ reporter) PMID:15338614
- par-4: (Nematoda Life Stage, expression assay) PMID:32550374; (Nematoda Life Stage, immunohistochemistry) PMID:10704392; 7 more
- set-18: (L3 larva Ce, in situ reporter) PMID:17848203; (fully-elongated embryo Ce, in situ reporter) PMID:17848203; 9 more
- gur-3: (Nematoda Life Stage, in situ reporter) PMID:21611156
- cdc-48.2: (embryo Ce, western) PMID:16701565; (embryo Ce, in situ reporter) PMID:18430416; 8 more
- pcn-1: (Nematoda Life Stage, in situ reporter) PMID:37997971; (Nematoda Life Stage, in situ reporter) PMID:32550379
- nhr-113: (L4 larva Ce, in situ reporter) PMID:17244357; (L2 larva Ce, in situ reporter) PMID:17244357; 4 more
- bicd-1: (adult Ce, in situ reporter) PMID:21205795; (L4 larva Ce, in situ reporter) PMID:21205795
- ptr-5: (adult Ce, in situ reporter) PMID:15338614; (larva Ce, in situ reporter) PMID:15338614
- gck-3: (L4 larva Ce, western) PMID:20595048; (L1 larva Ce, western) PMID:20595048; 4 more
- mir-48: (adult Ce, in situ reporter) PMID:18981266; (L3 larva Ce, northern) PMID:12672692; 27 more
- picc-1: (Nematoda Life Stage, in situ reporter) PMID:28903999; (Nematoda Life Stage, in situ reporter) PMID:25938815
- pos-1: (blastula embryo Ce, RNA in situ) PMID:9834181; (blastula embryo Ce, immunohistochemistry) PMID:9834181; 8 more
- srp-3: (L2 larva Ce, in situ reporter) PMID:16584183; (L1 larva Ce, in situ reporter) PMID:16584183; 3 more
- xnd-1: (L1 larva Ce, in situ reporter) PMID:17244357; (Nematoda Life Stage, in situ reporter) PMID:26395476; 7 more

Structure: C. elegans anatomical entity
An anatomical entity of the nematode Caenorhabditis elegans.
Identifier: WBbt:0000100
Child terms with annotated genes: Cell (4923); Functional system (5725); Anatomy (5205); Nucleus (8)
